Organism: Homo sapiens
Source: miEAA, miRPathDB GO Molecular function mature

microRNAs (1):
hsa-miR-92b-3p

microRNA set: purine nucleobase transmembrane transporter activity
